GO term: termination of RNA polymerase II transcription, exosome-dependent
Species: Candida parapsilosis CDC317
Database: Gene Ontology annotations
Description: The process in which transcription of nonpolyadenylated RNA polymerase II transcripts is terminated; coupled to the maturation of the RNA 3'-end.
Identifier: GO:0030847
Synonyms: termination of RNA polymerase II transcription, poly(A)-independent; transcription termination from Pol II promoter, poly(A)-independent; transcription termination from Pol II promoter, RNA polymerase(A)-independent
Parent terms: is a termination of RNA polymerase II transcription
Aspect: biological process
Evidence codes: IEA electronic annotation

Genes annotated directly (2):
- CPAR2_700760 (exosome catalytic subunit): acts upstream of or within, IEA
- CPAR2_400650 (exosome non-catalytic core subunit): acts upstream of or within, IEA
